ABCG2
Homo sapiens, miEAA, NPInter mature

microRNAs (2):
- hsa-miR-132-3p
- hsa-miR-212-5p
